RNA polymerase I preinitiation complex assembly
Candidozyma auris, Gene Ontology annotations

The formation of a large multiprotein-DNA complex that self-assembles on gene promoter through the sequential recruitment of the general initiation factors that compose the preinitiation complex (PIC) (which includes including UBF, SL1, RRN3 and TBP in human). The PIC engages RNA polymerase I on its DNA template strand and sparks polymerization of the first few RNA nucleotides.

Identifier: GO:0001188
Synonyms: RNA polymerase I transcriptional preinitiation complex assembly
Parent terms: is a transcription preinitiation complex assembly; part of transcription initiation at RNA polymerase I promoter
Aspect: biological process
Evidence codes: IEA electronic annotation

Genes annotated directly (1):
- B9J08_003087: acts upstream of or within, IEA
